# Meis1 (Meis homeobox 1) (part 3 of 7)

Organism: Mus musculus
Source: UniBind robust binding sites
Method: ChIP-seq peaks with a well-placed motif match, within 1000 bases of a transcription start site; from most of the collection's experiments

Genes with a site, most supported first, continued:
Lcmt1, Katnip, Gtf3c1, Spns1, Sh2b1, Sgf29, 2510046G10Rik, Coro1a, Fimp1, Zfp668, Mir3103, Gm44674, Acadsb, Ikzf5, Oat, ENSMUSG00000109598, Ptpre, 5830432E09Rik, Mki67, Stk32c, Lrrc27, Gm45328, Inpp5a, Mtg1, Ric8a,
Pgghg, Ifitm1, Ptdss2, Tollip, Cars1, ENSMUSG00000086828, Retn, Map2k7, Gm49320, Irs2, Ankrd10, Mir7238, ENSMUSG00000109582, Tubgcp3, Cul4a, Pcid2, Mcph1, Atp7b, Alg11, Kat6a, ENSMUSG00000106605, Plpp5, Hgsnat, Rnf170, Hook3,
Gm45692, Erlin2, Rnf122, Wrn, Purg, Ubxn8, Gm45350, ENSMUSG00000110015, ENSMUSG00000054247, Tnks, Ppp1r3b, Gm45469, Prag1, Dlc1, Vps37a, Cnot7, Ankrd37, Snx25, Gm15634, Helt, Acsl1, Fbxo8, Cep44, Hdnr, ENSMUSG00000109697,
ENSMUSG00000109930, Mfap3l, Clcn3, Nek1, Gm16178, Tmem192, Gm45242, Gm10033, Zfp866, Gm20422, Armc6, Sugp2, Cope, Ddx49, Crtc1, Isyna1, Ifi30, ENSMUSG00000110575, Ushbp1, Dda1, Rab8a, Gm16091, Eps15l1, Gm45779, Cherp,
F2rl3, Tom1, Gm45822, Prmt9, Slc10a7, Rbmxl1, Lsm6, Gm30329, Usp38, Inpp4b, Scoc, Ddx39a, Prkaca, D8Ertd738e, Hook2, Dnaja2, Itfg1, Phkb, N4bp1, ENSMUSG00000098434, Heatr3, ENSMUSG00000055968, Mir7071, Tent4b, Gm45640,
Gm45363, Psme3ip1, Rspry1, Adgrg3, Zdhhc1, Atp6v0d1, ENSMUSG00000104168, Pskh1, Dus2, Ddx28, Nfatc3, Nfat5, Vac14, Il34, ENSMUSG00000085068, Ddx19a, Glg1, Tmem231, Kars1, Terf2ip, 1700030J22Rik, Mlycd, Gm28324, Fbxo31, Map1lc3b,
Slc7a5, ENSMUSG00000074052, Piezo1, Cdt1, ENSMUSG00000110523, Acsf3, Gm39271, Spg7, Rpl13, ENSMUSG00000064450, Afg3l1, Sprtn, Exoc8, Tsnax, Gm31718, Gm45746, Zfp1006, Mmp8, Mmp27, Ccdc82, Gm17571, Sesn3, Vstm5, Bkgd, Taf1d,
Zfp317, Zfp426, Ppan, Icam5, Fdx2, Gm49373, Ilf3, Mir1946b, Dock6, Zfp810, Anln, Matcap2, Herpud2, Gm29642, Septin7, Eepd1, Gm1110, Gm48801, Gm27201, Ccdc15, Bcl9l, Ddx6, Gm24166, Arcn1, Sik3,
Rexo2, Gm5617, Rbm7, ENSMUSG00000099213, Poglut3, Acat1, Slc35f2, Sin3a, Fam219b, ENSMUSG00000097445, Gm17231, Stra6, ENSMUSG00000094201, 2300009A05Rik, Gm16759, Snapc5, Map2k1, Dpp8, Pdcd7, ENSMUSG00000111092, Spg21, Rab8b, Myo5a, Lrrc1, Fbxo9,
Cilk1, Slc17a5, Cox7a2, ENSMUSG00000111827, Hmgn3, Gm29054, Tent5a, Ibtk, ENSMUSG00000103715, Dop1a, Snhg5, Gm47409, Dipk2a, Atr, 1700065D16Rik, Slc25a36, Nmnat3, Copb2, ENSMUSG00000051074, Faim, Pccb, Nphp3, Gm33054, Uba5, Acad11,
Gm37563, Rpl29, Abhd14b, Abhd14a, Rbm15b, Dock3, ENSMUSG00000092963, Ifrd2, Gm16343, Rbm6, Ip6k1, 4930535L15Rik, Dag1, Usp4, Impdh2, Ndufaf3, ENSMUSG00000103103, Gm24259, Mir6236, Elp6, Ptpn23, Kif9, Klhl18, Cripto, ENSMUSG00000089718,
Dync1li1, Cmtm6, Cmtm8, Gpd1l, Tgfbr2, Gm33460, Ctdspl, Gm2415, Gm16295, Oxsr1, Exog, 4930516B21Rik, Gorasp1, Ttc21a, Csrnp1, ENSMUSG00000111639, Cx3cr1, ENSMUSG00000111792, Rpl14, Gm39456, ENSMUSG00000111533, Ulk4, ENSMUSG00000110863, Lars2, Sacm1l,
Clcn5, Flicr, Ppp1r3f, Syp, Wdr45, Gm45208, Slc35a2, Suv39h1, Wdr13, Rbm3, Rbm3os, Gm9434, Kdm6a, Slc9a7, Araf, Uxt, A230072C01Rik, Ndufa1, Rnf113a1, Btg1c, Zfp280c, Zic3, Ids, Mtmr1, Haus7,
Rpl10, Gdi1, Fam50a, ENSMUSG00000015290, Slc10a3, Ikbkg, Mtcp1, Brcc3, Cmc4, Gk, Eif2s3x, Fam90a1b, Apoo, ENSMUSG00000109459, Spin4, Arhgef9, Gm14860, Lpar4, Hmgn5, Tceal8, Pak3, Phf8, Tspyl2, Siah1b, Vegfd,
Ofd1, Trappc2, Tmsb4x, Mid1, Asmt, Mrpl15, Gm37277, ENSMUSG00000079671, Vcpip1, Gm39590, Snord87, Snhg6, Gm37133, A830018L16Rik, Terf1, Ube2w, Eloc, D030040B21Rik, ENSMUSG00000102766, B3gat2, Gm26418, Gm37211, Gm38173, Ptpn18, ENSMUSG00000101223,
Arhgef4, Smim39, Gm38336, Plekhb2, Cnnm4, Ankrd39, Sema4c, Cnga3, Eif5b, Il1r2, Gm16894, ENSMUSG00000060424, Gpr45, ENSMUSG00000041878, Fhl2, Gm28055, Nab1, Mfsd6, Hibch, Stk17b, Hecw2, Hspd1, Hspe1, 1700066M21Rik, 4930558J18Rik,
Bzw1, Flacc1, Cflar, Gm973, Bmpr2, Fam117b, ENSMUSG00000088973, Nrp2, ENSMUSG00000100811, Ino80dos, Ino80d, Fastkd2, Mdh1b, ENSMUSG00000086836, Klf7, Gm28981, Crygd, Map2, Acadl, ENSMUSG00000099707, ENSMUSG00000094050, Rpl37a, D530049I02Rik, ENSMUSG00000088666, Rufy4,
Catip, Cnot9, Usp37, Wnt6, Tuba4a, Speg, Asic4, Wdfy1, Mrpl44, Gm37262, Rhbdd1, ENSMUSG00000100432, Pid1, Trip12, Fbxo36, ENSMUSG00000087538, Nmur1, Ptma, Gigyf2, Inpp5d, Atg16l1, Arl4c, Gm28199, Ube2f, Scly,
Per2, Gpr35, Kif1a, Gm28086, Mterf4, Gm7867, Gm28535, Septin2, Sept2, Gm18666, Macir, Gm53038, Pam, Gm17634, Rnf152, Phlpp1, Gm20753, Kdsr, Tsn, Ptpn4, Tmem37, Ccdc93, Actr3, Mgat5, Map3k19,
Zranb3, R3hdm1, Dars1, Pfkfb2, Gm29427, Dyrk3, Ikbke, Rab7b, Rab29, Gm38067, Slc45a3, Nuak2, Gm37368, Gm28441, Btg2, ENSMUSG00000096712, Ube2t, Ipo9, Pkp1, Tmem9, Kif21b, Gm15850, ENSMUSG00000097113, ENSMUSG00000096432, Ptprc,
Lhx9, 4933436E23Rik, Zbtb41, Rgs2, Rgs18, Gm9687, Gm19087, Apobec4, Arpc5, Rgl1, Nmnat2, Rgs8, Gm29282, Gm5532, Tor1aip1, Tor1aip2, Abl2, Cryzl2, 4930523C07Rik, ENSMUSG00000104111, Zbtb37, Gas5, Gm26224, Gm22489, Gm37634,
Tnfsf18, Dnm3, ENSMUSG00000066752, Scyl3, Mettl18, Firrm, Ccdc181, Gm32569, Gm7626, Ildr2, Tada1, Uck2, ENSMUSG00000102909, ENSMUSG00000088246, Gm38381, Uhmk1, 4930500M09Rik, Olfml2b, ENSMUSG00000096547, Fcgr4, Cfap126, Pcp4l1, Dedd, Pea15a, Tagln2,
Dusp23, Or10aa1, ENSMUSG00000103367, Desi2, Tfb2m, Cnst, Ahctf1, ENSMUSG00000073486, Psen2, Gm37033, Lin9, Pycr2, Ephx1, Cnih4, ENSMUSG00000089429, Lbr, Srp9, Capn2, Susd4, Tlr5, BC085271, Mia3, Gm37491, Prox1, Atf3,
Lpgat1, Traf5, Gm26879, Rcor3, Irf6, Lamb3, A330023F24Rik, Gm16897, Cr1l, Mthfd1l, Syne1, Cnksr3, Samd5, Grm1, Shprh, Fbxo30, ENSMUSG00000097007, Epm2a, B230208H11Rik, Fuca2, Adat2, Pex3, ENSMUSG00000112102, Gm47729, Heca,
Map3k5, Bclaf1, ENSMUSG00000069713, Pde7b, Gm26577, Sgk1, ENSMUSG00000097705, LOC139637970, Tbpl1, Mir6905, Epb41l2, Gm36908, Gm47930, Mtcl3, Trmt11, Hey2, Rwdd1, Gm48045, Nt5dc1, Gm18252, Hdac2, ENSMUSG00000046463, Traf3ip2, Gm16364, Rev3l,
Mettl24, Cd164, ENSMUSG00000090708, 5730435O14Rik, Ccdc162, Gm15198, ENSMUSG00000087891, Snx3, Ostm1, 4933404K13Rik, Gm48065, Gm26016, Hace1, Rfx6, Dcbld1, Gm47580, Asf1a, Hsf2, 4930467K11Rik, LOC100504180, Gcc2, Septin10, Sowahc, P4ha1, Micu1,
Anapc16, Ascc1, Chst3, ENSMUSG00000077090, Vsir, Gm36750, Pldi, ENSMUSG00000093573, Lrrc20, D830039M14Rik, Aifm2, Supv3l1, 4930507D05Rik, Ddx21, Gm47257, Ddx50, Slc25a16, Dna2, Rufy2, Herc4, ENSMUSG00000045391, Ctnna3, Zfp365, Rhobtb1, Gm33979,
Tfam, Cisd1, Ipmk, Zwint, Mif, Mmp11, Prmt2, Adarb1, Slx9, Gm47992, Mir6907, Pdxk, ENSMUSG00000055704, Hacl2, Cdc34, Bsg, Gm25794, Polrmt, Rnf126, Atp5f1d, Midn, Pwwp3a, Apc2, 2310011J03Rik, Adamtsl5,
Gm15124, Gm15123, Mex3d, Klf16, Csnk1g2, Ap3d1, Sppl2b, Lsm7, Tmprss9, Map2k2, Zbtb7a, Eef2, Zfr2, Pip5k1c, Fzr1, Nfic, Gna15, Gm47697, Sirt6, ENSMUSG00000112110, Nfyb, Gm40723, Ckap4, Gm38575, Pwp1,
Fbxo7, ENSMUSG00000097692, Gm19989, ENSMUSG00000054027, 1700113H08Rik, Igf1, Gm48307, Gm16235, Chpt1, Ano4, Anks1b, Ikbip, Apaf1, Slc25a3, Gm17745, Hal, Metap2, Cep83, Cep83os, Plxnc1, Socs2, 5730420D15Rik, Gm48427, Gm33782, Atp2b1,
Gm34921, ENSMUSG00000112082, Gm34983, Slc6a15, Tmtc2, Gm15663, Ptprq, Gm36283, Nav3, Csrp2, Gm48851, ENSMUSG00000112430, Glipr1, Gm38333, Rab21, ENSMUSG00000112301, Lyz2, 4933411E08Rik, Cand1, Irak3, Tmbim4, 9230105E05Rik, Wif1, Rassf3, ENSMUSG00000111926,
D930020B18Rik, Kics2, Gm47582, Gm30539, Avil, Tsfm, Os9, B4galnt1, Arhgef25, Dctn2, Ddit3, ENSMUSG00000092384, LOC139637967, Arhgap9, R3hdm2, Gm16229, Zbtb39, ENSMUSG00000111947, Snord59a, Rbms2, Spryd4, Zc3h10, Ikzf4, Gm26876, Dgka,
Pym1, Tmem198b, Gdf11, ENSMUSG00000087111, Drg1, Patz1, Selenom, Osbp2, Rnf215, Nf2, Thoc5, Xbp1, Polm, Zmiz2, Ppia, H2az2, Tns3, Hus1, 1700042O10Rik, Ddc, Grb10, Vstm2a, C1d, 8430419K02Rik, ENSMUSG00000104244,
Gm16140, Slc1a4, Lgalsl, Vps54, Ugp2, Tmem17, Zrsr1, ENSMUSG00000085665, Pus10, Pex13, Bcl11a, Ccdc85a, Efemp1, Pnpt1, Ppp4r3b, Rps27a, Clhc1, Psme4, Asb3, Erlec1, Nsg2, Stk10, Fbxw11, Npm1, Ranbp17,
Dock2, ENSMUSG00000085090, ENSMUSG00000087245, ENSMUSG00000080749, Mat2b, Nudcd2, Hmmr, Lsm11, Cyfip2, Rack1, Gm25296, Or2v1, 9930111J21Rik2, Zfp62, Rasgef1c, Tbc1d9b, Canx, ENSMUSG00000082545, Phykpl, Hnrnpab, Xtbd1, Gm11188, Septin8, Kif3a, A430108G06Rik,
Rad50, Slc22a5, Cdc42se2, Hint1, Tnip1, Anxa6, Gm2a, Slc36a1, Sap30l, 2010001A14Rik, Larp1, Faxdc2, Cnot8, Zfp692, 2810021J22Rik, Trim11, 2310058D17Rik, Mrpl55, 2610507I01Rik, Mprip, Pemt, ENSMUSG00000098502, Mief2, Map2k3os, Akap10,
Zswim7, Ttc19, Cenpv, ENSMUSG00000085748, ENSMUSG00000086677, ENSMUSG00000085532, Cox10, ENSMUSG00000087497, Usp43, Pik3r6, Ccdc42, Arhgef15, 9130213A22Rik, Cntrob, Trappc1, Cyb5d1, Naa38, Cd68, Eif4a1, Senp3, Zbtb4, Fgf11, Plscr3, Acap1, Med11,
Mink1, Rpain, Nup88, Pimreg, ENSMUSG00000084599, Atp2a3, Ctns, Shpk, Rap1gap2, Sgsm2, Mir132, Mir212, Wdr81, Scarf1, Slc43a2, ENSMUSG00000109715, Pitpna, Ywhae, Abr, Blmh, Tlcd1, Mir7653, Rab34, Spag5, Gm22947,
Ccnq, Ksr1, Wsb1, Omg, Evi2b, 5730455P16Rik, Myo1d, Cct6b, Zfp830, Rffl, Nle1, Unc45bos, Slfn2, Slfn3, AA465934, Ap2b1, Mmp28, Taf15, E230016K23Rik, Ccl3, Ccl4, Hnf1b, Tada2a, Aatf, Myo19,
Pigw, Znhit3, Appbp2, Appbp2os, Ppm1d, ENSMUSG00000069785, Ints2, Dhx40, ENSMUSG00000098943, ENSMUSG00000105025, ENSMUSG00000088184, ENSMUSG00000084796, Mrps23, Pctp, Hlf, Ankrd40, Cacna1g, Mycbpap, Rsad1, Pdk2, Itga3, Tac4, Fam117a, Gm11521, Spop,
Zfp652, Zfp652os, Phospho1, 4833417C18Rik, Snx11, Srcin1, Pcgf2, Psmb3, Pip4k2b, Mir8102, Cwc25, B230217C12Rik, Gm12352, Psmd3, ENSMUSG00000085955, Med24, Msl1, Gm12359, Casc3, Igfbp4, Smarce1, Eif1, Jup, Gm12348, Klhl10,
Nt5c3b, Acly, Hspb9, Ghdc, Cntnap1, Ccr10, Ezh1, Cntd1, Ifi35, Nbr1, Brca1, ENSMUSG00000064702, ENSMUSG00000085594, Ubtf, Grn, ENSMUSG00000086283, Dcakd, Nmt1, Map3k14, Arhgap27, Arhgap27os3, ENSMUSG00000110636, Gm8738, Arf2, Cdc27,
ENSMUSG00000086222, Gm22000, Tlk2, ENSMUSG00000099681, Ddx42, Ccdc47, Ftsj3, Psmc5, Ern1, Snord104, Gm22711, ENSMUSG00000105884, Polg2, Smurf2, ENSMUSG00000099125, Pitpnc1, Helz, ENSMUSG00000059706, Prkca, Gm11656, Cep112, Gna13, Arsg, ENSMUSG00000086733, Map2k6,
Mtnap1, Vcf1, Kif19a, Btbd17, Btf3-ps13, Rab37, Fdxr, Cdr2l, Mrpl58, Jpt1, Slc25a19, Tmem94, Tsen54, Llgl2, Smim5, Ubald2, Sphk1, Jmjd6, Mettl23, Srsf2, Mfsd11, Snhg20, ENSMUSG00000088529, Mir6516, ENSMUSG00000093083,
Gm11729, Tnrc6c, Tmc6, Tmc8, ENSMUSG00000088119, Usp36, Lgals3bp, C1qtnf1, Cbx4, Gaa, Eif4a3, Aatk, Tepsin, Ndufaf8, ENSMUSG00000085636, Actg1, Pcyt2, Pycr1, Myadml2, Myadml2os, Aspscr1, Sectm1b, Cybc1, Foxk2, Rab40b,
Fn3krp, Qtgal, Kif3c, Dtnb, Dnmt3aos, Dnajc27, Ncoa1, Ubxn2a, Hs1bp3, 5033421B08Rik, Wdr35, Gm35298, Rock2, Odc1, Gm48398, Gm25821, Klf11, Rsad2, Rnaseh1, Gm31333, Bcap29, Dus4l, Cog5, Prkar2b, Pik3cg,
Nampt, 4933406C10Rik, Polr1f, Ahr, Gm48236, Dock4, Zfp277, Lrrn3, ENSMUSG00000112258, Nrcam, Foxg1, Ap4s1, Dtd2, Arhgap5, Eapp, ENSMUSG00000096349, Cfl2, Baz1a, Gm20403, Prorp, Mbip, Slc25a21, Mia2, Klhl28, Togaram1,
Mdga2, Klhdc1, Klhdc2, Arf6, ENSMUSG00000052673, 5830428M24Rik, Vcpkmt, Timm9, 2700049A03Rik, Daam1, Gpr135, Dhrs7, Gm48143, Six4, Trmt5, Slc38a6, ENSMUSG00000066457, Snapc1, 4930426I24Rik, Plekhg3, Fntb, Churc1, Atp6v1d, Eif2s1, Rad51b,
Zfyve26, Gm47874, Srsf5, ENSMUSG00000112880, Med6, Gm49654, Gm47080, ENSMUSG00000084705, Dcaf4, Psen1, Gm47681, Papln, Gm47748, Heatr4, Acot4, Pnma1, Mideas, Zfp410, Gm47484, Ylpm1, Eif2b2, Gm46369, Fos, Tgfb3, Gm48008,
Gpatch2l, ENSMUSG00000091942, ENSMUSG00000088403, Irf2bpl, Adck1, Gm5655, ENSMUSG00000111885, Gm40893, Kcnk10, Efcab11, Gm48296, Gm10433, Calm1, Ttc7b, Rps6ka5, Tc2n, Trip11, ENSMUSG00000093579, Rin3, Golga5, Ddx24, Serpina1f, Serpina3b, Serpina3f, Serpina3g,
Gskip, Papola, Setd3, Ccnk, Wars1, Wdr25, Gm27528, B830012L14Rik, Hsp90aa1, Wdr20, Mok, 4921507G05Rik, Rcor1, Cdc42bpb, ENSMUSG00000097081, Mark3, 2810029C07Rik, Gm15996, Klc1, Zfyve21, Xrcc3, Ppp1r13b, Gm38123, Adss1, Zbtb42,
Brf1, 9230104M06Rik, Ighv14-2, Ighv14-3, ENSMUSG00000102524, ENSMUSG00000105438, ENSMUSG00000094694, Ighv8-4, Ighv1-56, ENSMUSG00000095197, Ighv1-64, Ighv1-71, ENSMUSG00000106599, Ighv1-74, Ighv1-76, Ighv1-77, Ighv1-78, ENSMUSG00000105123, Rapgef5, D230030E09Rik, ENSMUSG00000053499, Gm35413, Klf6, Pfkp, Rpl10a-ps2,
Gtpbp4, Larp4b, Gm28155, Dip2c, Ero1b, AW209491, Cdk13, Stard3nl, Gm42683, Aoah, H2ac14-ps, ENSMUSG00000105238, H2bc14, H3c11, H2bc22, H2ac22, Btn1a1, H3c8, H3c7, H2bc9, H3c6, ENSMUSG00000104771, H4c4, H4c1, H3c1,
H1f1, Slc17a4, H2bc1, H2ac1, ENSMUSG00000105874, ENSMUSG00000085603, Acot13, Tdp2, Mrs2, A330102I10Rik, Gm11369, A530084C06Rik, Foxc1, Serpinb6b, Serpinb9b, Fam50b, 1700011B04Rik, Rpp40, Gm47754, ENSMUSG00000114732, Rreb1, Gm48056, Eef1e1, Ofcc1, Tfap2a,
Gm47067, Pak1ip1, A730081D07Rik, Gm48344, Sirt5, Gm33195, Gm33630, ENSMUSG00000113458, Gm34084, Gm47523, Nup153, Nhlrc1, Dek, A330033J07Rik, Ptpdc1, Ninj1, Tes3-ps, Gm32834, Secisbp2, Gm26651, Diras2, Drd1, 4833439L19Rik, Higd2a, Nop16,
Rgs14, Dok3, B230219D22Rik, Fbxl21, Smad5, ENSMUSG00000098328, ENSMUSG00000098614, ENSMUSG00000098732, Idnk, Gm48295, Kif27, Naa35, Tut7, ENSMUSG00000114354, Gm48396, ENSMUSG00000096212, ENSMUSG00000113626, Slc71a2, Uqcrb, Ramacl, Zfp759, Zfp729a, ENSMUSG00000114923, Zfp738, Zfp273,
Srd5a1, Nsun2, Ice1, Trip13, Brd9, Tppp, Gm15912, Ahrr, Erap1, Glrx, Rfesd, Fam81b, Slf1, 2210408I21Rik, ENSMUSG00000114639, Gm49375, Polr3g, Mblac2, Mir9-2, Gm49223, Atg10, Msh3, Dhfr, Ankrd34b, Mtx3,
Jmy, Gm15907, ENSMUSG00000114055, Gm32351, F2rl1, Gm48731, Gm48138, Hmgcr, ENSMUSG00000114425, Mccc2, 4933416M06Rik, Pik3r1, Cwc27, Rgs7bp, ENSMUSG00000042590, AI197445, Zswim6, Ercc8, Ndufaf2, Mir1904, Gapt, Plk2, Mier3, ENSMUSG00000085204, Gm15326,
Gm47776, Parp8, Gm18945, Zbtb35, Rpp14, Fhit, Sntn, Atxn7, Thoc7, Thrb, Nr1d2, Rpl15, Nkiras1, Ube2e2, Gm48781, Rtraf, Nudt13, Ppp3cb, 1810062O18Rik, Ndst2, Vdac2, ENSMUSG00000114352, Gm47921, Anxa11, Slmap,
Arf4, ENSMUSG00000090861, Appl1, Hesx1, Prkcd, Rft1, Stimate, Bap1, Phf7, Dnah1, Gm49217, Gm49202, Gm49024, Cdhr1, Prxl2a, ENSMUSG00000090389, Psmc6, Gnpnat1, Fermt2, Ddhd1, Mir5131, ENSMUSG00000086124, Gm37257, Gm48933, Mapk1ip1l,
ENSMUSG00000114977, Ktn1, Gm49302, 4930447J18Rik, Gm49303, Gm49342, Pnp, Zfp219, Gm49086, Gm49256, Chd8, Gm43766, Or10g1b, Trav13-2, Trav16, Traj32, Oxa1l, Ajuba, Zfhx2, Ap1g2, Emc9, Gmpr2, Nedd8, Tgm1, Dhrs1,
Nop9, Cideb, Ltb4r1, Nfatc4, Sdr39u1, Mphosph8, Btf3-ps18, Cryl1, Ska3, Mrpl57, Rcbtb1, Amer2, Mipep, Mipepos, 1700109G14Rik, Trim13, Gm37820, Mir6541, Ctsb, Xkr6, Pinx1, Rp1l1, Kif13b, Fzd3, Zfp395,
Ephx2, ENSMUSG00000114621, R3hcc1, Pdlim2, Ppp3cc, Bmp1, Gm41206, Gm4606, Med4, Esd, Cog3, Gpalpp1, Nufip1, 1700108F19Rik, Dnajc15, Rgcc, Kbtbd7, Wbp4, Elf1, Olfm4, ENSMUSG00000115455, Diaph3, Gm33121, Gm9275, Dach1,
Bora, Mzt1, Tbc1d4, Commd6, Mir5130, Kctd12, Acod1, Cln5, ENSMUSG00000115762, Slain1, ENSMUSG00000093192, Gm37910, 4930449E01Rik, 9330188P03Rik, Dct, Gm49179, Dock9, Clybl, Rimoc1, Gm2093, Prkaa1, ENSMUSG00000114998, Gm2150, Dnajc21, Brix1,
Rad1, Sub1, Zfr, Cdh9, ENSMUSG00000097452, Gm38341, Retreg1, Gm49268, ENSMUSG00000115641, Ankrd33b, Mtdh, Rpl30, ENSMUSG00000115685, Cox6c, Polr2k, Ankrd46, Gm49263, Gm34529, Ubr5, Gm49312, Atp6v1c1, Gm16291, Zfpm2, Emc2, Gm10373,
Gm25093, Gm19303, Eif3h, Ext1, Enpp2, Taf2, Deptor, Gm16006, Tbc1d31, Tmem65, Myc, Adcy8, Efr3a, Phf20l1, ENSMUSG00000093387, Khdrbs3, Peg13, Ly6g, ENSMUSG00000116120, Sack1h, Iqank1, ENSMUSG00000088128, Gpaa1, Cyc1, Sharpin,
Maf1, Cpsf1, Slc39a4, Lrrc24, Zfp251, Zfp647, ENSMUSG00000116413, Apol8, Gm49694, Csf2rb2, Csf2rb, Rac2, ENSMUSG00000097085, Micall1, Ddx17, Cby1, Fam227a, Syngr1, Tab1, Mgat3, Mief1, Sgsm3, Gm17597, Pmm1, Naga,
Gm49435, Serhl, Arfgap3, Tspo, Scube1, Arhgap8, Siral2, Lncppara, Cdpf1, Ttc38, Cerk, Tbc1d22a, ENSMUSG00000115918, Pim3, ENSMUSG00000093394, Ttll8, Trabd, 1810021B22Rik, Tubgcp6, Sbf1, Ncaph2, Sco2, C230037L18Rik, Cpne8, Kif21a,
Slc2a13, Gxylt1, ENSMUSG00000115699, Scaf11, Rapgef3, Or11m3, Kansl2, Adcy6, Fkbp11, Gm49437, ENSMUSG00000116506, Tuba1b, C1ql4, Fmnl3, Tmbim6, Gm49485, Racgap1, Smarcd1, Cers5, Lima1, Gm49494, ENSMUSG00000077443, Dip2b, Slc11a2, Dazap2,
ENSMUSG00000097093, Galnt6, Slc4a8, Fignl2, Acvr1b, Nr4a1, Mir1941, Eif4b, Zfp740, Slc61a1, Espl1, Gm49479, Pfdn5, Map3k12, ENSMUSG00000052414, Atf7, Calcoco1, Hoxc10, Cmarr, Cbx5, Zfp385a, Pde1b, Zfp263, Adcy9, Tfap4,
Dnaja3, Hmox2, 4930562C15Rik, Alg1, Snn, Snx29, Cpped1, Mrtfb, Parn, Bfar, Pphln1-ps1, Rrn3, Mpv17l, Pdxdc1, Gm15806, Ube2v2, Mzt2, Spidr, Yars2, Spag6l, Gm6440, Gm24927, ENSMUSG00000097945, Klhl24, Abcc5,
Fam131a, Mir7680, Map3k13, 1300002E11Rik, Senp2, Igf2bp2, Bcl6, Gm4521, A230028O05Rik, 9030404E10Rik, Gm49679, Tmem44, Gm49757, Gm49756, Acap2, Ppp1r2, Senp5, Pak2, Nrros, Ubxn7, Dynlt2b, Rubcn, Snx4, Hacd2, ENSMUSG00000116840,
Wdr5b, Iqcb1, Hcls1, Stxbp5l, Gsk3b, Tmem39a, Arhgap31, B4galt4, Gm37946, Atg3, Slc35a5, Ift57, 4930542D17Rik, Alcam, Nfkbiz, Abi3bp, Nit2, ENSMUSG00000097876, Tbc1d23, Cmss1, Cldnd1, Epha3, Zfp654, Gbe1, Gm49680,
Nrip1, Gm21816, Gabpa, Atp5pf, ENSMUSG00000098604, Usp16, Krtap13-24, ENSMUSG00000116651, Sod1, Synj1, Mrps6, Slc5a3, Gm49711, ENSMUSG00000116846, ENSMUSG00000116927, Pigp, Ttc3, Brwd1, ENSMUSG00000117289, Prdm15, C2cd2, Zbtb21, B230307C23Rik, ENSMUSG00000097874, Gm26595,
Gm8376, Serac1, Gtf2h5, ENSMUSG00000076038, Dynlt1b, Ezr, Rsph3a, Gm1604a, Sft2d1, 4930506C21Rik, Gm49987, T2, ENSMUSG00000116860, Agpat4, Wtap, Gm5091, ENSMUSG00000116718, Ppp2r1a, Gm49761, Zfp53, 6330415G19Rik, Hcfc1r1, Thoc6, Tnfrsf12a, Srrm2,
Atp6v0c, Tbc1d24, Ccnf, Rnps1, D330041H03Rik, Traf7, Snord60, Pkd1, Noxo1, Gfer, Msrb1, Telo2, Uqcc4, Tpsb2, Gm50026, Chtf18, Rpusd1, Ccdc78, Wdr90, Mcrip2, Capn15, 1700022N22Rik, Neurl1b, Dusp1, Gm50275,
Crebrf, Uqcc2, Lemd2, Gm49773, Hmga1, Gm49774, Nudt3, Gm49741, Rps10, ENSMUSG00000002250, Kctd20, ENSMUSG00000117080, ENSMUSG00000117007, Pim1, Gm50244, ENSMUSG00000117786, Slc37a1, ENSMUSG00000118295, Pde9a, Ndufv3, Sik1, Gm50000, Gm30571, Hsf2bp, Rrp1b,
Brd4, Gm26549, Zfp871, ENSMUSG00000091968, Zfp811, Gm26693, Zfp799, Zfp763, Zfp563, Zfp81, Myo1f, Hsd17b8, Psmb8, H2-Eb2, Rnf5, Cfb, Snord52, Hspa1b, Atp6v1g2, Nfkbil1, Ddr1, ENSMUSG00000086867, H2-T7, ENSMUSG00000092317, Gm20452,
ENSMUSG00000109188, Crisp3, ENSMUSG00000117011, Pla2g7, Enpp5, Clic5, Slc35b2, Slc29a1, Gtpbp2, Polh, Xpo5, Dlk2, Abcc10, Cul7, Mea1, Klhdc3, Bicral, Trerf1, Taf8, 1700122O11Rik, Trem1, Treml2, Oard1, Gm18735, Tbc1d5,
Gm36931, Shd, Stap2, Sema6b, Dpp9, Fem1a, Fut4-ps1, Dus3l, Acsbg3, Clpp, Alkbh7, Gtf2f1, ENSMUSG00000109739, Slc25a23, Tnfsf14, C3, Nudt12os, Efna5, Fer, Rab31, Ppp4r1, Ankrd12, Washc1, Lama1, Akain1,
ENSMUSG00000096988, ENSMUSG00000097282, Gm41611, Myl12b, Myl12a, Gm49909, Spdyaos, Lclat1, Slc30a6, Gm31645, Ltbp1, Gpatch11, Cebpz, Ndufaf7, Qpct, Atl2, Dhx57, Morn2, Gm29052, Cox7a2l, Mta3, ENSMUSG00000117564, Thada, Six2, Epas1,
Rhoq, Gm30794, ENSMUSG00000117486, Msh6, Ppp1r21, Ston1, Lhcgr, Nrxn1, ENSMUSG00000073647, Mtpap, Gm50024, Zfp438, Arhgap12, ENSMUSG00000117641, Abhd3, 4930563E18Rik, Mib1, Rbbp8, Gm50069, Impact, Gm50097, Ss18, Kctd1, Gm50035, Garem1,
Nol4, Zfp397, Zfp24, Rprd1a, Pik3c3, Ammecr1l, Wdr33, ENSMUSG00000091561, Bin1, Gypc, Camk4, ENSMUSG00000097710, Stard4, Gm50265, Srp19, Cdc25c, ENSMUSG00000097755, Reep2, Snhg4, Matr3, Paip2, Gm50163, Spata24, Gm50318, ENSMUSG00000118358,
Cystm1, Sra1, Cd14, Ndufa2, Ik, Pcdhac2, LOC118568354, Gm5820, Kctd16, Prelid2, Kcnn2, ENSMUSG00000088804, Tmed7, Eif1a, Gm50223, Snx24, Gm22597, Gramd2b, Rbm22, Synpo, Camk2a, Slc6a7, Csf1r, Ppargc1b, ENSMUSG00000097324,
Adrb2, Gm9949, Fbxo38, Spink10, Spink13, Napg, St8sia3os, Nars1, Gm24504, Malt1, Gm50148, Gm36092, Tubb6, ENSMUSG00000088753, Ptpn2, Rab27b, 4930503L19Rik, Stard6, Gm18963, Mbd1, ENSMUSG00000088144, Smad7, Ctif, Zbtb7c, Atp5f1a,
Pstpip2, ENSMUSG00000090451, Rbfa, Naa12, Txnl4a, Ctdp1, Gm50414, Gm10524, Mir5112, Gm7289, Cndp2, Dipk1c, Mrpl21, Ighmbp2, Cpt1a, Gm36608, ENSMUSG00000082848, ENSMUSG00000024869, Gm16312, Nudt8, 4833408A19Rik, Cabp2, Aip, Tbc1d10c, Ppp1ca,
Gm50251, Gm50230, Ssh3, Grk2, Syt12, Rce1, Rbm4, Gm54420, Slc29a2, Klc2, ENSMUSG00000117710, Sart1, ENSMUSG00000117959, Rela, Malat1, Syvn1, Atg2a, Cdc42bpg, Nrxn2, Gm14965, Rps6ka4, Prdx5, Trmt112, Ppp1r14b, Nudt22,
Trpt1, Stip1, Macrod1, Otub1, Rcor2, Mark2, Spindoc, Mir6991, Rtn3, Plaat3, Chrm1, 9830166K06Rik, Hnrnpul2, Ttc9c, Uqcc3, Snora57, 1810009A15Rik, Mir5136, Gm49416, Eml3, Rom1, Tut1, Asrgl1, ENSMUSG00000024658, Incenp,
Gm50324, ENSMUSG00000118100, Gm36913, Gm50345, Fth1, Fads3, Fads1, Mir6993, Dagla, Syt7, A430093F15Rik, Oosp2, Or10q3, Gna14, Prune2, Gm50277, Rfk, Carnmt1, C730002L08Rik, Gda, Cemip2, Gm50130, 2410080I02Rik, Smc5, Zng1,
Dmrt1, Gm50378, ENSMUSG00000117788, Cdc37l1, Gm50425, Rcl1, Plgrkt, ENSMUSG00000117964, Ermp1, Brd10, Il33, Rpl31-ps20, Papss2, Pten, ENSMUSG00000084512, Ifit2, Pank1, Rpp30, Pcgf5, ENSMUSG00000114235, Btaf1, Kif11, Hhex, Myof, Cep55,
ENSMUSG00000069554, Ffar4, Hells, Aldh18a1, Gm27042, Tctn3, Ccnj, Tm9sf3, Frat1, Frat2, Zdhhc16, Exosc1, Morn4, Pi4k2a, Marveld1, Zfyve27, Sfrp5, Got1, Pkd2l1, Scd2, ENSMUSG00000117796, Fbxw4, Npm3, Gm15491, Oga,
Gm50196, Pprc1, Nolc1, Elovl3, Gm24610, Wbp1l, Cnnm2, Pdcd11, Atp5mk, Calhm2, Slk, Gm30381, Add3, Mxi1, Rbm20, Pdcd4, Zdhhc6, Vti1a, Nrap, Plekhs1, Dclre1a, Nhlrc2, Fhip2a, B230217O12Rik, Trub1,
Slc18a2, ENSMUSG00000053117, Cacul1, ENSMUSG00000092655, Nmt2, Rpp38, Meig1, Nudt5, Cdc123, Upf2, ENSMUSG00000118578, Gm37340, Gm28641, Gm13261, Gm37851, Gm37730, Pfkfb3, Gm37565, ENSMUSG00000099246, Gm37160, Cacnb2, Gm37437, Plxdc2, Nebl, Bmi1,
Spag6, Armc3, 4921504E06Rik, Arhgap21, Gm13375, Abi1, Spopl, Psd4, Gm13415, ENSMUSG00000083796, Nsmf, ENSMUSG00000092845, Tor4a, Nelfb, Anapc2, Ssna1, Uap1l1, Fut7, Rabl6, Bmyc, Camsap1, Gpsm1, Card9, Inpp5e, Agpat2,
Dipk1b, Snhg7os, Col5a1, Ralgds, Mir219a-2, Mir219b, Sptan1, Zer1, Lrrc8a, ENSMUSG00000100747, Ier5l, Cstad, Mir3089, ENSMUSG00000085491, Tor1b, Tor1a, ENSMUSG00000085224, ENSMUSG00000086216, Golga2, Swi5, Ptges2, St6galnac6, Tor2a, Stxbp1, Lrsam1,
ENSMUSG00000085087, Phf19, Stom, Gm43760, Lhx6, Pdcl, Nr6a1, Olfml2a, Golga1, Scai, Lrp1b, Gm13475, Gm13470, Fmnl2, Rprm, Acvr1c, Pkp4, ENSMUSG00000086603, Marchf7, Ly75, Itgb6, Rbms1, ENSMUSG00000088340, Ifih1, Cobll1,
ENSMUSG00000086881, Csrnp3, Gm13616, ENSMUSG00000088994, Stk39, Nostrin, Spc25, Bbs5, Phospho2, Cfap210, Gm13746, Rapgef4, Map3k20, 6430710C18Rik, Ola1, Sp9, Scrn3, Cirsr, Gm28640, Gm28309, Hoxd8, Hoxd3, ENSMUSG00000085015, ENSMUSG00000086044, Hnrnpa3,
Gm24574, Nfe2l2, Ift70a2, Rbm45, Zfp385b, Zfp804a, Gm13686, Gm13684, Calcrl, Zdhhc5, Ypel4, Timm10, Celf1, Gm13778, Acp2, ENSMUSG00000086206, Ambra1, Mdk, ENSMUSG00000087018, Mir7001, Alkbh3os1, Ttc17, 2810002D19Rik, Api5, Ldlrad3,
Cd44, Cat, Fbxo3, 4931422A03Rik, Cd59a, Lin7c, Ccdc34, ENSMUSG00000064779, Lpcat4, Emc7, ENSMUSG00000085448, Arhgap11a, ENSMUSG00000103562, Spred1, Gm28183, Gm36979, Bmf, Pak6, Disp2, Knl1, Rad51, Gm14137, Dnajc17, Zfyve19, Vps18,
Chp1, Exd1, Oip5, Rtf1, Vps39, Haus2, Lrrc57, Ubr1, Ccndbp1, Ppip5k1, Serf2, Hypk, Gm14020, Ctdspl2, Mageb3, Eif3j1, ENSMUSG00000104603, ENSMUSG00000081219, Sqor, Sema6d, Eid1, Slc27a2, Usp8, Sppl2a, Ncaph,
Itpripl1, Snrnp200, 1810024B03Rik, Astl, Gm52974, Bcl2l11, AI847159, Slc20a1, Gm56350, Stk35, Nop56, Ddrgk1, Dnaaf9, Adissp, ENSMUSG00000087405, Ap5s1, Pank2, Gm38455, Chgb, Crls1, Gm14104, 4930545L23Rik, Pak5, ENSMUSG00000085640, Ism1,
Tasp1, ENSMUSG00000074763, Rrbp1, Kat14, Pet117, Sec23b, Crnkl1, Xrn2, Gm14119, Cd93, Gzf1, Cst3, Zfp1001, 3300002I08Rik, Entpd6, Abhd12, Gins1, Nsfl1c, Fkbp1a, ENSMUSG00000087433, Tcf15, Csnk2a1, Defb26, 1700030C14Rik, H13
